Transcription factor: ZNF644 (zinc finger protein 644)
Species: Homo sapiens
Database: ChEA3, Enrichr query co-occurrence library
Content: the 300 genes that most often appear with the factor in gene lists submitted for enrichment analysis

Co-occurring genes (298):
NCOA3, LCOR, BCLAF1, CHD9, MBNL1, PHIP, NIPBL, JMJD1C, ARID4B, CHD1, RICTOR, TRAF3, PKN2, PHF3, ZNF638, STAG2, ATRX, BRWD1, NUFIP2, INSL6, ERBIN, SLC38A2, ZZZ3, CEP350, KMT2C,
PTBP2, BBX, EGR1, ZNF292, TRIM33, ZNF148, TBL1XR1, PIK3R1, OSBPL8, BIRC6, ARHGAP5, TCF12, TAOK1, ZMYM2, PPP1R12A, SP3, ADNP, PRP4K, MATR3, HHAT, BAZ2B, KMT2E, QKI, CCNT2, ZNF281,
CHD6, MIER1, PRRC2C, SPTBN1, EEA1, DICER1, KIF5B, USP47, ARID2, GNPDA1, SRCAP, TNPO1, ANKRD12, XRN1, IL6ST, REV3L, CREB1, MGAM, USP1, FOXP1, BPTF, FOXN2, HOOK1, LPP, DDR2,
FNDC3A, KMT2A, HNRNPU, SCAF11, MED13, RBM39, RFX7, PTEN, RB1CC1, RANBP2, CTDSP2, RO60, SLC4A7, TRIP12, ARID1A, NRIP1, AFF4, ROCK1, MBD1, ZFR, USP34, NR3C1, PRPF40A, HOOK2, RSF1,
SPAG9, ARID4A, TCF7L2, DST, SF3B1, HIF1A, MBNL2, KTN1, MTF2, ATM, ROCK2, EPC2, SMG1, GOLGA4, PXDN, IVNS1ABP, CTDSPL2, NFAT5, EFNA2, QSER1, SMARCAD1, BHLHE40, CHD2, ARID1B, CD2AP,
CSDE1, UBR5, TNRC6B, MLLT10, GCC2, MIB1, PDPK1, CLIC4, POLR1G, SMARCA5, PUM1, WNK1, MDM2, CCDC88A, POGZ, ZMYM4, JUN, ZC3H11A, AKAP11, DMTF1, CREBBP, AHCTF1, RBPJ, CHD4, CTNNB1,
ARID5B, COLEC11, CAND1, TASOR, EDEM3, MAN1A2, INSL3, KIF1B, PAPOLA, FEM1C, SLTM, ZEB1, CAMSAP2, MACF1, HNRNPA2B1, IRF2BP2, INO80D, SKIL, SERBP1, PTPN18, KMT5B, ZNF451, EPRS1, RSBN1, SIRT1,
ANKRD17, FXR1, SRSF11, CDK6, PUM2, PPP6R3, ZBTB41, HIPK3, SLC39A10, PRKACB, WDR26, PNISR, SFPQ, WSB1, G3BP2, VPS13C, ATAD2B, ASH1L, MAP4K5, LUC7L3, PBRM1, UHMK1, ZEB2, ZRANB2, NFIB,
PDS5B, MYSM1, TIA1, SMCHD1, WAC, MED13L, SYNCRIP, FNIP1, MYCBP2, PMAIP1, PTP4A1, SLC25A36, DDX3X, GNA13, SLC38A1, DDX17, SMAD4, TPR, FOXJ3, PIK3C2A, SENP6, SETD2, MAP3K1, KAT6B, SMARCA2,
MKLN1, NFIA, THOC2, KLHL24, UBN2, GPBP1, FBXO11, BMPR2, MCL1, INTS6, TRIO, SON, PJA2, OTUD4, NKTR, SREK1, PIK3CA, FUBP1, FRYL, ZNF326, CPEB4, PHF20L1, POLR1B, RERE, SPEN,
CDC73, ITGA6, CEP170, HELZ, TMPO, SACS, RESF1, YTHDF3, TMEM106B, NF1, ADD3, CHD7, HNRNPR, MYC, FNBP1L, MCM2, TUT4, PDS5A, CALD1, TET2, USP9X, DEK, PLEKHA1, DDX6, UTRN,
DDX21, EP300, BRIP1, ARHGAP12, LBR, GLS2, PRDM2, PICALM, BCL11A, SMAD5, KLF12, RBBP6, TOP2B, CREBRF, DYRK1A, AKAP9, CLASP2, FOXO3, WASHC4, TMF1, HECTD1, PRKDC, MIS18BP1
